Gene set: edge
Species: Homo sapiens
Database: Harmonizome dataset GeneRIF Biological Term Annotations
Set type: biological term
Association: gene-biological term associations from literature-supported statements describing functions of genes
Measurement: association by literature curation

Genes (106):
- LYN (LYN proto-oncogene, Src family tyrosine kinase)
- VEGFC (vascular endothelial growth factor C)
- COMP (cartilage oligomeric matrix protein)
- PPP1R14B (protein phosphatase 1 regulatory inhibitor subunit 14B)
- PREX1 (phosphatidylinositol-3,4,5-trisphosphate dependent Rac exchange factor 1)
- EGFR (epidermal growth factor receptor)
- CYBB (cytochrome b-245 beta chain)
- ERBB2 (erb-b2 receptor tyrosine kinase 2)
- APOA1 (apolipoprotein A1)
- ABI1 (abl interactor 1)
- PAK4 (p21 (RAC1) activated kinase 4)
- MYH9 (myosin heavy chain 9)
- MARK2 (microtubule affinity regulating kinase 2)
- WASF2 (WASP family member 2)
- GRK2 (G protein-coupled receptor kinase 2)
- S100A11 (S100 calcium binding protein A11)
- SORBS3 (sorbin and SH3 domain containing 3)
- DIAPH1 (diaphanous related formin 1)
- ACTN1 (actinin alpha 1)
- EZR (ezrin)
- WASF1 (WASP family member 1)
- PLA2G2A (phospholipase A2 group IIA)
- ELMO1 (engulfment and cell motility 1)
- ITGB1 (integrin subunit beta 1)
- ARF6 (ARF GTPase 6)
- TNFRSF9 (TNF receptor superfamily member 9)
- TIAM1 (TIAM Rac1 associated GEF 1)
- DIAPH2 (diaphanous related formin 2)
- CXCR4 (C-X-C motif chemokine receptor 4)
- EVL (Enah/Vasp-like)
- GNAI3 (G protein subunit alpha i3)
- CDC42BPB (CDC42 binding protein kinase beta)
- PFN1 (profilin 1)
- PRKD1 (protein kinase D1)
- RHOA (ras homolog family member A)
- RGL2 (ral guanine nucleotide dissociation stimulator like 2)
- FGFR2 (fibroblast growth factor receptor 2)
- CTTN (cortactin)
- FANCI (FA complementation group I)
- CD63 (CD63 molecule)
- ARHGEF2 (Rho/Rac guanine nucleotide exchange factor 2)
- PLD2 (phospholipase D2)
- RAPGEF1 (Rap guanine nucleotide exchange factor 1)
- ATAT1 (alpha tubulin acetyltransferase 1)
- RAC2 (Rac family small GTPase 2)
- MYO6 (myosin VI)
- CCDC88A (coiled-coil and HOOK domain protein 88A)
- BAIAP2 (BAR/IMD domain containing adaptor protein 2)
- PAK1 (p21 (RAC1) activated kinase 1)
- S100A4 (S100 calcium binding protein A4)
- CXCL8 (C-X-C motif chemokine ligand 8)
- NCKAP1L (NCK associated protein 1 like)
- FGF7 (fibroblast growth factor 7)
- SFRP2 (secreted frizzled related protein 2)
- NUMB (NUMB endocytic adaptor protein)
- PDGFB (platelet derived growth factor subunit B)
- RAPH1 (Ras association (RalGDS/AF-6) and pleckstrin homology domains 1)
- ZYX (zyxin)
- NRAS (NRAS proto-oncogene, GTPase)
- CFL1 (cofilin 1)
- MMP14 (matrix metallopeptidase 14)
- TERF2IP (TERF2 interacting protein)
- LMO2 (LIM domain only 2)
- B2M (beta-2-microglobulin)
- CXCR2 (C-X-C motif chemokine receptor 2)
- NCKIPSD (NCK interacting protein with SH3 domain)
- HDAC6 (histone deacetylase 6)
- INPPL1 (inositol polyphosphate phosphatase like 1)
- PARD3 (par-3 family cell polarity regulator)
- CYTIP (cytohesin 1 interacting protein)
- EPB41 (erythrocyte membrane protein band 4.1)
- CADM1 (cell adhesion molecule 1)
- SRC (SRC proto-oncogene, non-receptor tyrosine kinase)
- VPS36 (vacuolar protein sorting 36 homolog)
- CYP17A1 (cytochrome P450 family 17 subfamily A member 1)
- VASP (vasodilator stimulated phosphoprotein)
- IKBKG (inhibitor of nuclear factor kappa B kinase regulatory subunit gamma)
- RALB (RAS like proto-oncogene B)
- IFNG (interferon gamma)
- TNFRSF4 (TNF receptor superfamily member 4)
- DOCK1 (dedicator of cytokinesis 1)
- IQGAP1 (IQ motif containing GTPase activating protein 1)
- CRKL (CRK like proto-oncogene, adaptor protein)
- PRKCD (protein kinase C delta)
- CFTR (CF transmembrane conductance regulator)
- DIAPH3 (diaphanous related formin 3)
- PGR (progesterone receptor)
- HIF1A (hypoxia inducible factor 1 subunit alpha)
- RAC1 (Rac family small GTPase 1)
- CAV1 (caveolin 1)
- CD274 (CD274 molecule)
- OPTN (optineurin)
- PATJ (PATJ crumbs cell polarity complex component)
- CSK (C-terminal Src kinase)
- CDC42 (cell division cycle 42)
- GIT1 (GIT ArfGAP 1)
- CORO1B (coronin 1B)
- APBB1 (amyloid beta precursor protein binding family B member 1)
- THBS1 (thrombospondin 1)
- VEGFA (vascular endothelial growth factor A)
- FRS2 (fibroblast growth factor receptor substrate 2)
- MLXIPL (MLX interacting protein like)
- CORO1A (coronin 1A)
- CCN2 (cellular communication network factor 2)
- NRG1 (neuregulin 1)
- VEGFD (vascular endothelial growth factor D)
